Gene list: NETO2
Species: Homo sapiens
Database: Harmonizome dataset Pathway Commons Protein-Protein Interactions
Description: neuropilin (NRP) and tolloid (TLL)-like 2. This gene encodes a predicted transmembrane protein containing two extracellular CUB domains followed by a low-density lipoprotein class A (LDLa) domain. A similar gene in rats encodes a protein that modulates glutamate signaling in the brain by regulating kainate receptor function. Expression of this gene may be a biomarker for proliferating infantile hemangiomas. A pseudogene of this gene is located on the long arm of chromosome 8. Alternatively spliced transcript variants encoding multiple isoforms have been observed for this gene. [provided by RefSeq, Jan 2011] (NCBI Entrez Gene Database, 81831)
Link: http://www.ncbi.nlm.nih.gov/gene/81831
Set type: interacting protein
Association: protein-protein associations from low-throughput or high-throughput protein-protein interaction data
Measurement: association by data aggregation

Genes (1):
- ELAVL1 (ELAV like RNA binding protein 1)
